Phenotype: fat cell differentiation
Species: Danio rerio
Database: ZFIN single-gene phenotypes, by affected structure or process
Description: The process in which a relatively unspecialized cell acquires specialized features of an adipocyte, an animal connective tissue cell specialized for the synthesis and storage of fat.
Identifier: GO:0045444
Synonyms: adipocyte cell differentiation; adipocyte differentiation; adipose cell differentiation
Parent terms: is a cell differentiation
Aspect: biological process

Genes whose perturbation gives this phenotype (2):
- lmna (lamin A): (decreased occurrence) WT + MO5-lmna ZDB-PUB-110512-13; (decreased occurrence) WT + MO3-lmna ZDB-PUB-110512-13
- mtch2 (mitochondrial carrier homolog 2): (disrupted) AB + MO1-mtch2 ZDB-PUB-160729-2; (disrupted) AB + MO2-mtch2 ZDB-PUB-160729-2
